Organism: Homo sapiens
Source: GTRD 20.06 (part 6 of 8)
Method: at least one ChIP-seq meta-cluster of the factor in the promoter, -1000 to +100 bp from the transcription start site

Bound genes, continued:
CBX7, PPIL4, VPS4B, DCT, PDIK1L, TPP1, SNORD93, NMU, NSUN3, AL353708.1, RBM12B-DT, AL513211.1, MFAP2, FAM111A-DT, CFAP20DC, INPP5J, AAMDC, MAG, NEK11, ENSG00000247324, ABR, TBCB, ATP6V0CP3, RPL7P44, ZFX,
CUTC, ENSG00000231071, STK17B, GTF3C2-AS2, MORF4L2, SDAD1P1, PAFAH1B3, CBFA2T3, LOC400622, TUBA1C, SH3BGRL2, RNU1-19P, LINC00200, AL449423.1, NXN, LIPG, AHSA1, ENSG00000253178, P2RY10, NRAS, VN1R20P, PPM1F, ENSG00000231707, RASAL2, GNE,
RN7SL318P, LOC105371062, ZNF407-AS1, AC092958.2, ARCN1, MIR302CHG, GSTCD-AS1, RBPMS, SLC26A11, AFTPH, TCTN3, TSPAN19, SEMA3B, KLHDC4, ULK2, ENSG00000283512, NEDD4L, PATZ1, TRIM49B, TMEM131, LINC02236, RPS16P7, TLE1-DT, RHBDD1, ADGRL3,
TBC1D25, MIR4498, RAMAC, CAPRIN1, DNAH14, UBE2L6, STAP1, CPB2-AS1, FASN, AC120114.2, CCDC34, ADO, C1RL, CELA2B, APLF, XAF1, ID4, JHY, LOC107986951, PJA1, RNU4-41P, ENSG00000262660, SCO2, L3HYPDH, SLC7A11-AS1,
ABCB7, ENSG00000251523, LOC105376713, ENSG00000272661, MCRIP1, GTF2E1, METAP1, ARL14EP, ADAMTS10, RPS2P29, NUDT16L1, RILPL2, ZNF492, ENSG00000237139, PLPP1, TBPL1, INF2, PPP1R12A, COQ10B, UQCRB, RNY1, CTBS, DLG1, UQCC2, NLRC5,
SAP30, SLC2A1, ADAR, PCDHB14, GRAMD1A, TMEM208, SEMA4C, COL28A1, GPR158, ZNF76, NTHL1, CHCHD2P11, ARHGAP22, PNPLA1, ENSG00000213608, RFC4, ATG2B, ENSG00000267001, ENSG00000267348, RUNX2, LOC646548, PYCARD, NCKIPSD, CD164L2, NPY1R,
HOXA7, POMT1, SSH3, TMF1, AC022182.2, HUWE1, USB1, TET3, OTULIN-DT, ENSG00000254791, BTN3A1, FAM228B, HROB, CD6, TECPR1, AC005920.1, IKBKB, TEPSIN, HCG18, ENSG00000164616, CD276, HIPK3, RADIL, AC007405.3, MIR193A,
ENSG00000225506, BAG3, ZNF28, ENSG00000142539, AC133919.2, ATXN3, PALMD, BAZ2B, LOC100422627, ANAPC7, SYNPO, ENSG00000196741, AC078850.2, ADPRHL1, BUD13, LOC124903031, POMGNT2, PLCG1, ROCK1P1, SENP7, NDUFS8, SMS, CFAP418-AS1, ENSG00000260281, CLDND2,
PPP2R3B, SGK1, CCDC162P, ACTR5, ZBTB32, CAPN7, LINC00501, NDUFAF8, CORO1A, AP000777.2, PPM1M, ZFP3-DT, MIR6790, LOC124902769, AC012313.5, AP001172.1, ENSG00000278918, LOC317727, AC068880.3, SMTN, AL136301.1, RPL21P5, SNORD15B, KCNS2, CITED1,
ZNF222, LZTS2, EIF2S3, PPP1R11, BRD1, C16orf95-DT, RNVU1-31, KLHL41, CSH2, AL136307.1, GLRA3, ATXN7L3-AS1, SYT12, TIMM22, ENSG00000248415, TRAM2, HAS2, RSRC1, AL161793.1, AC025048.1, ENSG00000255104, ZBTB21, SCRN3, EPIC1, AC005229.4,
SNORA70H, NT5C3B, ENSG00000234604, ACD, ZBTB37, SEC23A-AS1, CA2, AC113398.2, ATG12, SIRT3, ENSG00000274760, MTPN, SYMPK, NUP107, NECAP1P2, MYLK, MIR602, PANK1-AS1, RAD21-AS1, ENSG00000237947, CDH2-AS1, ENSG00000237945, ZNF573, AL139807.1, RN7SKP110,
ZNF608, MYL6B-AS1, ENSG00000258813, LINC00687, CNTRL, FKBP4, AL358933.1, AC034102.3, NOL4L, ENSG00000224967, DISP1, LINC00705, ZNF441, ENSG00000270804, AL356488.2, STX16, ENSG00000272741, ZNF589, NFATC3, ADCYAP1, RNU6-1236P, PLEKHA2, RPL37A-DT, CKAP2-DT, EPB41L3,
LINC00662, ENSG00000259215, ARHGEF6, KIRREL3, CYP3A5, LINC01567, VPS51, ELP1, NDUFS4, SPOCK2, KIF15, AL121944.1, ZNF254, ZDHHC20, PER1, SCAF11, AC068205.1, KICS2, VWA1, IFT74-AS1, WRAP73, LINC00052, ENSG00000236017, EVL, ZNF440,
RNU5F-1, HSD17B7P2, SNORA80D, SSH2, RNF227, SP6, TFEB, RN7SL3, KLF15, ENSG00000163602, LOC340512, TRAPPC11, SLC10A5, AC104129.1, ENSG00000280904, MYO1E, WAS, CNPY2, AC133550.3, EEF1B2P7, KCNN2, ZNF470-DT, AC011840.3, PIGBOS1, EXOC8,
ZNF736, TEFM, CNN3, CD109, DDX28, NUCLEOLIN, LOC124904642, STX16-NPEPL1, ZNF814, LRRFIP2, DDX3Y, RAB39A, AC011005.4, NEMP2, APOLD1, TMEM86A, HNRNPU, RPS9, AC025810.1, MARVELD1, AC010336.2, ME3, WWOX, RUNDC3A, ENSG00000274819,
KIAA0319L, LSM10, NDE1, TM4SF19, AC023403.1, LRP10, ENSG00000273734, FAM138B, PTCH1, TANGO2, SRR, CARNMT1, PGGT1B, ENSG00000230910, MIR3681HG, ENSG00000267334, HEXD, SH2D3C, MIR324, GPR19, RPLP0P2, IMP4, ENSG00000244652, NAT1, TBC1D14,
ENSG00000267173, ENSG00000262304, B9D1, LINC02044, SRSF11, CBY1, DAAM2, GVQW3, GRIN2B, CEP43, KAT5, LINC00323, OTOS, CD99, SF3B6, THOC2, ENSG00000269352, ENSG00000233255, ETFA, SMAP2, MCM4, SLC7A6, PAWRP1, BCL7C, NIPAL1,
ZSCAN31, KNSTRN, FLCN, CFAP300, ENSG00000246560, ARPC1BP1, MIR6515, ENSG00000260007, SNORA19, EIF4EBP2, FZD8, UFL1, ENSG00000275515, LIAS, ENSG00000254943, SOX4, ENSG00000254042, TOM1L1, TMEM170B, AC073657.1, TMEM11, DPF2, COASY, TBCK, DSCR4,
CDC50A, AC010973.2, SRP14, MIR191, ENSG00000231770, LOC100288208, FOLH1, TOX3, TMEM232, ZNF251, AC099811.5, CHCHD4, ENSG00000239985, SLC27A4, GLDC, MMP2, AL121672.3, ANKRD46, NQO1-DT, MED16, SLC12A2, DPF1, ARHGEF18, OR10J1, RNU1-45P,
NEDD8, ZNF267, IFI27, LOC124900406, CISD3, ENSG00000277867, DUSP5, CCDC102A, BTN2A2, SCLT1, ELL3, ENSG00000263585, ENSG00000253852, LINC01664, CFAP298-TCP10L, LAPTM4B, AL353771.1, LYSMD4, AP001626.1, ZEB1, WWTR1-AS1, TXNL4A, FBXW8, ZYG11B, KRTAP3-1,
EFL1, SNORD42A, ANKRD54, SNHG1, C18orf15, CAT, SPARC, TUBA4A, FDPSP1, PRDX5, KSR1, GUCA1A, AL138963.4, NOP10, ACOT9, FUT4, AC096577.1, ZNF512B, TDRD12, ENSG00000278451, KIF3C, KCTD8, ENSG00000261423, NOLC1, KPNA2,
ARL6, AC005342.2, WDR55, NFX1, CPE, AC004542.1, ENSG00000255872, ENSG00000234614, C11orf24, CDC20, ADK, SNORD10, AC015912.3, ENSG00000249092, NPEPPS, ITPRIPL1, FUT8, ENSG00000283234, ENSG00000248993, FOS, DNTTIP2, MAP3K5, LOC105369885, ENSG00000270427, MRPL20,
AL035427.1, COQ9, SMYD3, RTEL1, MAPKAPK3, FAM162A, ENSG00000214875, HPS3, AP003068.1, SMARCC1, MORN2, ENSG00000105793, AC090617.3, ZBTB11, LRRC51, GXYLT1, ZSCAN20, RHOT1, CGB2, ENPP1, TNIP2, HSPA1B, SLC25A1, PRICKLE4, ENSG00000250256,
POU5F1P4, RPL23AP11, ENSG00000247699, WNK1, MANEAL, SH2B1, SEMA4B, ENSG00000260031, KDELR2, KLHL25, SEC61B, SLC25A39, LY6S-AS1, TNMD, OTUD6B-AS1, LINC00216, ENSG00000254979, SLC38A7, RPL23A, ADGB-DT, AC099684.3, ENSG00000230258, HOXB3, CEP290, AL354694.1,
SNX10, RNU4-31P, UCHL1-DT, IL2RB, ENSG00000280958, SLC4A7, TULP4, GAS5, AC139887.4, ZNF292, RN7SKP241, DAOA, FOXK2, APTX, NECTIN2, ENSG00000262445, RNF146, DCBLD2, BEND4, PLA2G4B, MRFAP1L2, PSMF1, ZNF133, ADI1, ALKBH3-AS1,
ENSG00000266955, ENSG00000250721, SEPTIN7-DT, NCKAP1, TMEM274P, SETD1A, GTF2F2, BRIX1, AC003101.2, TEC, NPTX1, SLC46A3, STAT6, PSMG3, ENSG00000233170, SLC60A2, ST7-OT4, EMCN, LOC105371574, CD69, MIR124-1HG, SNAI3-AS1, PCYT1B, AC074029.3, STPG3-AS1,
AC108472.1, HTR1E, LINC00670, POLR1HASP, ROCK1, CAV2-DT, AC015802.5, LURAP1L, WNT3, DUSP26, EIF2B3, SNHG7, MRPL38, AVPR1B, PHC2, OSTM1, MLF2, PTEN, ENSG00000263917, RAB11FIP2, GALNS, MIR4438, CDK5R2, POPDC2, RN7SL834P,
RNU5A-1, PPP6R3, TRAPPC5, ENPP4, AC005785.1, KCNV2, NFE2L2, ALKBH8, ZNF236, ZNF347, PPT2-EGFL8, TCF4, ACRP1, BNIP3, PIGS, ZNF544, VIRMA-DT, ENSG00000254860, ENSG00000279983, AF127936.1, UBL5, SELENOV, AC093752.2, SCARA5, D2HGDH,
ENSG00000271707, PTPN23, AC025580.3, AIG1, LOC124902280, AL031674.1, SNORA68, GSN-AS1, ENSG00000236164, MIR5787, NDUFA5P3, ENSG00000272663, DDX42, PLEKHS1, RUVBL2, PSME4, IBA57-DT, DNAJC19, PDZD8, NBPF15, STAT4-AS1, DAAM1, USH1G, AL121761.1, PDS5B,
TEX54, ZNF280A, ENSG00000182621, ENSG00000280138, DNM1, BOK, SMIM20, RNU4-63P, VSIR, CRTC3-AS1, KIF12, OPRL1, CDH23, MIR153-1, RN7SL559P, SSX2IP, ESPNL, BET1, LIMD1, TRIM6-TRIM34, RSBN1, SENP2, DHX57, APH1B, HERPUD2,
HSPE1-MOB4, ENSG00000245385, RGL1, LINC02360, AGMO, SDF4, HNRNPK, CCDC122, ECI1, RN7SL444P, ATXN7L2, DMWD, AL357093.1, SHF, HIPK1-AS1, ERMN, AC136475.2, TMED4, RPL30, AC011243.1, COPB2-DT, LOC107986448, AC013436.1, HSPE1, TAOK2,
ENSG00000253981, ENSG00000259416, CIMAP1B, ARHGAP24, COL16A1, AC079305.1, RELA, ENSG00000279637, MMACHC, MFGE8, DNAJA2-DT, RNU5E-1, ENSG00000258996, SENP3, ENSG00000249240, ZNF229, RNF31, NUP160, CYSTM1, ENSG00000226652, RSF1, HSD17B12, NAPRT, ENSG00000280239, CHST11,
LINC02722, ARHGAP42-AS1, NOG, KIAA1586, VEPH1, SNORA20, SUN2, PCDHAC1, SNORD104, UBR3, RBPJL, MAP2K5-DT, LOC124900198, ENSG00000004866, RPSAP31, ENSG00000250299, IDNK, DGKZ, HLTF-AS1, ENSG00000236527, MDGA1, C2CD4A, RNA5SP352, ZNF594-DT, ATG4C,
SUB1, HES7, C3orf80, FLG-AS1, LINC01806, TMC8, ENSG00000266929, CAPNS1, LRIT2, PIH1D2, CXCL11, ENSG00000258728, RPL34P6, TTC17, ZNF620, PIGU, TNPO3, APP-DT, SYN3, LINC01587, AK2, FAM53A, MTND4LP21, SRGAP2C, MTRFR,
KNOP1, ALG3, TEDC2-AS1, PPP1R13L, JAK2, AACS, SEC24D, MIR3613, ENSG00000279901, TMT1B, HTRA1, ENSG00000205534, WDR45, TRAV8-2, PHYHIP, SNORA57, LRFN3, ABCC12, KPNA4, ZNF717, ENSG00000227910, ADIG, ATMIN, PEG13, AC012676.4,
ZNF682, SNRNP70, CASP4, ENSG00000235910, LOC105369515, RERE, TXNRD3, BCL11A, USP38, MIR193B, KCNIP4, TESC, MYH9, AC009118.3, AC012313.9, ENSG00000272476, PCED1A, LOC729732, RNF207, NT5DC2, ENSG00000280351, ENSG00000260498, AC123023.1, CACUL1, SLC38A5,
RN7SL638P, ENSG00000228903, ENSG00000261714, AC020978.5, METTL1, ENSG00000272969, ENSG00000145391, CAMSAP2, CIB2, ZNRF3, PRR22, CSDE1, FAM149A, RNU7-20P, SLC39A8, A3GALT2, SNHG8, PUS7L, YAE1, EEF2, CCZ1, IL18BP, PYGO2, AP000462.1, RPF1,
MIR3926-1, CSRP2, FZD5, RASGRP2, PLEKHH3, PKNOX2, CXorf38, XXYLT1, MIR124-2, JPT1, REL-DT, SGMS1, ENSG00000273257, PWP1, ZFP36L1, ARHGEF9, GLYR1, ENSG00000275372, ENSG00000256966, CTSD, TAF1B, ENSG00000272762, ENSG00000277408, CPSF2, VTA1,
DLG5, SLU7, ANKRD13A, MADCAM1, SLC35A5, ZBTB45, EIF5A, ARHGEF40, AC133540.1, MIR6738, GINM1, TACC2, KDM8, AL358393.1, AL445623.1, TCP11L2, RNF25, UBA2, AC068888.2, CATSPERG, HNRNPA3P7, CEP89, NEUROD2, SULT1A1, RPA2,
ZNF248, CITED4, ENSG00000257135, CEP20, ATRN, AC125494.1, SEPTIN7P2, AC015522.1, GANC, ENSG00000279152, HAVCR2, KHDRBS1, NOMO3, RNU4-47P, RPS27, B4GALT5, KANK1, ZNF555, AP001046.1, ENSG00000272502, SCAF8, HSF1, LOC105378066, LIMK1, AC096736.1,
ENSG00000264538, SLC35A2, LOC124905176, MTMR2, CHTF18, ARHGAP18, CDKL3, AP000757.2, TSSK4, RGS19, AP3S1, RNF169, ENSG00000257303, SNORD100, ISL2, AGL, LOC124901075, ITM2A, CCT6P3, IFT122, TOMM34, CENPU, HK2, NDN, RNU4-55P,
MCTS2, AKAP1, CPSF3, AC097724.1, ARAP1, REPS1, MCM3AP-AS1, PRR29, LINC01467, HNRNPH1, TRA2A, ENSG00000269069, CCDC102B, FAM227A, LIN54, MAOA, ENTPD5, EPAS1, TAPT1-AS1, DUT, SHLD3, PKIB, SNORA2A, CENPC, MAVS,
MAML1, TRAM2-AS1, KIFC2, TUBG2, MICAL1, ENSG00000253118, IGLV3-21, PIMREG, ST3GAL4, AC087393.2, BEX3, LINC01550, NARS1, SNX3, IRAK1, RNU6-415P, CDKN2B, SDF2, PARL, NAXD, CXCL3, ZNF572, NAALADL2, LINC01993, SDSL,
ANP32B, CD72, RPS6KA6, ENSG00000235363, GEMIN6, RNU6-169P, IGFBP3, ACADM, ENSG00000268729, ATF5, BTBD3, ENSG00000225869, CYP2E1, NIBAN1, EIF4E2, SYT2, WT1-AS, MKKS, TUBA1B, ENSG00000283332, PGM2L1, ZPBP, LOC100420186, ENSG00000283321, ROMO1,
FABP5P3, HMGA2, ENSG00000253133, R3HDM2, GLI4, AL355802.3, ENSG00000212127, UBR1, ZFAS1, OR2A5, CTC1, UROS, LINC01398, UBN2, TCEAL1, RNASEK, SMURF1, LOC124900372, HYI, TRAF3IP2, TP53INP1, MYO6, SPAG1, SERPINE3, NMT2,
PPARD, CAPN12, ENSG00000179082, UHMK1, ARL10, RGMB-AS1, AC073957.1, NXPE3, ENSG00000220871, RN7SKP107, TTC16, AC100836.1, ENSG00000254262, KCNH7, DLG3, SARM1, FRMD5, LINC01551, DOK1, CNGB1, DDX18P1, IRF1, TBC1D9B, TPPP, DCAF5,
IDO1, ADAMTSL3, HECTD3, ARL6IP4, AL160313.1, DSCC1, TMEM161B, ENSG00000231920, KCNS3, HSD17B1-AS1, XPO5, ZWILCH, TMEM121B, ENSG00000257221, KLHL20, ENSG00000236107, YARS1, FADS2, IFNAR2, SLC12A8, NRARP, MAMSTR, NDUFB2, RRP7A, NDUFC1,
PHLPP1, HSPA4L, SMARCD3, ZNF90, AC013565.3, AC124067.1, SEC16A, ADAMTS4, IRAK1BP1, MIR7-3, TUT7, TESK1, SEPTIN12, LINC02613, RNU6ATAC7P, AC012456.2, RBM4, HCG27, MAPK1IP1L, PPP2R2D, SH3GL1, SLITRK6, MFSD2A, GLYCTK, ENSG00000225126,
DLGAP1-AS3, SYBU, CENPI, PYROXD2, UBE2F, BHLHE22-AS1, PICK1, PLXDC1, SSR1, MYO7B, RPL21P25, ZBTB9, PDE6C, PARK7, AC010487.3, AC090826.2, PFKFB4, CARS2, DLG1-AS1, ENSG00000231703, GPN1, PINLYP, ENSG00000234961, NXPH4, AC090503.2,
PPAT, SNORD43, ENSG00000274414, KRTAP24-1, FRMD3-AS1, SHMT2, ENSG00000232352, MIR4492, TRAJ28, AL031710.2, ARHGAP33, HOXC13, ENSG00000223544, IL5, AL355075.3, MDS2, RNY3P11, TASOR2, RAET1E-AS1, SH3BP2, LIMCH1, ENSG00000279988, LZTFL1, RTN1, ZNF726,
ENSG00000258380, ENSG00000277916, LOC124902826, CELF6, LOC102546299, UXS1, CECR2, ENSG00000228958, ATP5F1E, TMEM191A, RBM3, LCP1, NKRF, ESRRA, ENSG00000249020, ENSG00000258633, H3P1, AC069209.1, EVC, TXN2, DMAC2, RPL29, RAPGEF3, IRS2, PPIB,
MIR3684, CASZ1, PRR36, COX7A2, ZNF639, AC079174.1, LINC00911, MT-TF, AL360175.1, EEF1AKMT3, TGM2, ANKHD1-DT, SCP2, AKAP4, PLPP3, LRRTM2, AGPAT1, MIR342, AC231533.1, RNU2-4P, ENSG00000279199, MIR6757, MT-CO2, INTS13, PCOLCE2,
IRF3, DDR2, SRP14-DT, GID4, RABEP2, AL031658.2, ENSG00000223298, TRAPPC8, TGFBR3, ITGA6, TAF1A, SLC25A16, TOB1, CSF1, CNOT8, RNF183, MT-TS1, ENSG00000235316, RINL, DYNC1I1, RN7SKP220, SNRNP35, AC018766.1, ARHGEF7-AS2, DMTF1,
DNM3, U2SURP-AS1, RSBN1L, HDGF, AC093512.1, ENSG00000214534, ENSG00000253603, VPS26B, GIPC1, GOSR1, B3GALT9, AC018552.3, PLEKHH2, ENSG00000275527, C22orf23, RASA4, SYCE3, ENSG00000264031, ENSG00000236200, DNAJB1, LMNB1-DT, NDUFA7, IGFBP4, MIR597, COX6B1,
SLCO4A1, TNKS2-DT, RBX1, GMNN, MIR3928, PRRC2C, ENSG00000141858, ENSG00000253535, SLC4A10, RNU6-45P, ENSG00000259053, PGM1, PTOV1, TMPO, ENSG00000255094, ENSG00000260537, MT-TG, ENSG00000280231, ZDHHC9, AC021016.3, NBPF12, KIF3B, RNU6-1308P, HAGHL, MIR6090,
ENSG00000260469, SYNGR2, ENSG00000280367, CASS4, LHX4, PPP1R3D, SLC25A5-AS1, LGR5, FOLR1, RPL28, RPL7AP62, ZNF826P, LINC03021, C22orf15, HMGB2, SAMSN1, ENSG00000269533, MIR7111, RNA5SP26, RPL21P95, CTSV, WASF2, RNU6-387P, ENSG00000228144, WEE2P1,
AC087289.4, NEFL, FBXO40, MT-ND6, CCHCR1, AL136309.4, TMEFF2, LOC105372253, PRPH2, ZNF598, AC002558.2, ADA, LOC107986178, FAM199X, TMOD3, CRAT, LRRC17, ENSG00000233639, BIRC2, ENSG00000260430, ENSG00000240063, LOC124902827, STPG4, GIHCG, MIR99AHG,
GNPTAB, GALNT2, RNU7-195P, VSTM5, TNFRSF10C, QPCTL, C2orf80, RNY3P15, AL512770.1, ENSG00000272869, DEDD2, RPL7L1P12, HYLS1, EFNA4-EFNA3, CSRNP2, RPPH1, FUCA1, ENSG00000241067, ENSG00000256030, SNORD70B, TTC36, RAP2B, CCDC134, HHLA2, DNAJA2,
VAX2, SLC9A1, KRTAP1-4, YTHDC1, SEMA3C, ENSG00000256164, GNRHR2, ENSG00000258325, LINC01770, CNGA1, EGR1, CBX8, PITPNM3, RNU1-124P, ZNF286A, ATP5PB, VTRNA2-1, AC107072.1, ENSG00000258814, SNORD48, MRAP-AS1, OBI1, PALM2, ZBTB47, UQCC3,
SOWAHC, PCDHGC3, ENSG00000255663, FEN1, CDC34, KRTAP5-5, MAPRE3, ZNF19, ENSG00000241146, LOC124903667, ARHGEF4, LINC00466, TMEM184A, ENSG00000276965, ENSG00000227163, SHQ1, BCAR3, CCDC38, TCTN1, ALK, ENSG00000273062, ZFPM2, ARSL, CRIP2, GTF3C1,
MT-TR, ENSG00000283208, NACAD, ZNF394, PCLO, ZNF837, LINC02610, RPH3AL, PAPOLA, LOC124905269, RRAD, ARL17B, CTTNBP2, ENSG00000280277, TMCO6, MCC, GLOD5, CFAP276, SLAIN1, MTCO1P39, UBOX5, RHPN1-AS1, ADAMTS12, MT-CO3, MTMR9LP,
CRYZ, AC008395.1, MYT1L, ENSG00000256637, RNA5SP106, RAD23A, PLXND1, VTI1B, RBM33-DT, FBXO27, FXYD1, LNPK, PTGDS, GOLGA3, AP002856.3, APIP, ENSG00000227110, GAK, RAP1GDS1, ENSG00000261553, MITD1, ENSG00000236936, SUGT1-DT, FGFR4, KCNIP1,
ENSG00000280173, DIMT1, MYO3A, SUGT1P1, NSD1, XPO7, TARID, SIGLEC6, ACTA1, AC009487.1, ENSG00000237436, ENSG00000279691, RNU6-260P, LINC02525, TTC14, ZNF530, PCDHA6, RANBP17, RAD9A, SNORD50B, AL590867.1, PCNP, MIR6889, Z99572.1, ENSG00000263293,
CBLB, RNU6-601P, ENSG00000237980, NRG1, THSD4-AS1, IGHD3-3, NRM, C2CD3, ZNF536, TRMT10B, NOC4L, AC025287.2, AMH, CERCAM, TIMM23, GEMIN2, NOL8, IGSF8, MIR1289-1, MYO1B-AS1, AL353803.4, LGI2, ABHD1, JTB, ENSG00000279745,
ENSG00000225850, GLB1L3, PMAIP1, PELO, ENSG00000228998, NTRK3, ENSG00000278388, ABCD3, SPSB3, KRTAP19-8, PRSS53, AC020719.1, AC112484.1, ANGEL2, PITX1-AS1, ZSCAN21, SNHG4, KLC1, FDPS, N4BP2L2, POLR2J, FOXG1, MEIOB, LRRFIP1, CEBPZOS,
DIAPH2-AS1, PRR27, LOC112267992, ENPEP, YTHDF3, ENSG00000250979, DXO, LINC01411, MICOS10, ST6GAL2, E4F1, RUFY4, FOXQ1, INCENP, ATP1B3, ENSG00000262801, ENSG00000257920, ZNF217, TRMT2B, SPPL3, ELP2, ENSG00000225138, LOC100420424, SCG5-AS1, NPFF,
RBM19, SEMA7A, GPR137B, BCORL1, ITGA9, RARG, LRP3, ENSG00000249572, ZC3HC1, FEZF1, MTMR4, USP47, ADNP2, TMEM181, ST20, BOLA2P3, AC087752.4, FEM1A, ENDOV, ST18, ZNF230, ENSG00000255040, FAM169A, HCLS1, TTF2,
H2BC21, AC084809.1, RDM1, FYCO1, JMJD8, LY96, CTXN1, CHPF, ENSG00000279689, POLR2H, MIR3617, ENSG00000270993, RNVU1-14, AC090023.2, ENSG00000267653, ENSG00000280352, SNORD88C, NQO2-AS1, STN1, CEP76, RNA5SP351, AL049794.2, MMP16, ZNF792, B2M,
IGLV1-47, INSC, BCL10, ZNF614, ATP6V1A, ACTR8, SMN2, MLLT1, REEP3, ENSG00000226803, RASSF2, WDR27, HOMER1, TMEM132A, ENSG00000255568, SARS2, ENSG00000256861, MOSMO, EFCAB14, KCNAB3, ENSG00000261220, FLI1, GUF1, CHMP2B, TRAPPC14,
AL663074.1, ARL1, MIR204, H2AC17, AP002802.1, LINC01257, DDX24, AD001527.1, MIR6793, SLC35E2B, CDCA4, LOC107986453, KRT8, NCOA6, POGLUT3, CASKIN2, AC090912.1, AP003086.2, DTX3L, HTR7P1, ZNHIT3, BPHL, TADA2A, GFOD2, ATP6V1H,
MRAS, IKBKB-DT, SNORD19, ACSBG2, ABCB11, RPL34P5, CD99L2, AC034102.4, GDAP1, AC005355.1, ABRAXAS1, ENSG00000256356, PPCS, ENSG00000217862, ENSG00000279816, ENSG00000251445, GPRC5C, BRF2, DNA2, GPRIN1, RNF141, HPCAL1, ZNRF1, LINC02661, AC051619.7,
ENSG00000250966, SMTNL2, PCSK6, SNORA73B, HLA-DMA, TTPA, CHI3L1, SFN, KATNBL1, PTPRA, RNF123, ENSG00000269082, MCM3AP, ECI2-DT, AC009097.4, LINC02386, AL137856.1, MIR1282, CAMK2D, PCIF1, AC079313.2, RPL32, KYAT3, C7orf57, HELZ,
ENSG00000268279, SPAG16, YEATS4, DCP1B, SBDSP1, CD3D, CXCL16, NOS2, LARP4, MAP6D1, RAB37, UCKL1, ENSG00000260403, ENSG00000267335, NR3C2, COX7C, LOC101927608, KLHL4, DOLK, MAP4K1-AS1, GNA11, B3GLCT, AL583722.2, RPL32P27, PARPBP,
ZMIZ2, NFRKB, GATAD1, WDR37, ADM2, ATG16L2, VPS33B-DT, AC017074.2, RPP25L, CCDC61, TMEM243, SINHCAF, INIP, NIFK, ZNF606-AS1, PARG, ENSG00000253875, TRIM44, PEX3, TMEM87B, RASGRP1, ENSG00000267110, DYM, SOAT1, APOBEC2,
REXO4, HCG22, COMMD3-BMI1, ENSG00000228482, DCK, AC055855.1, USP35, LINC02453, PROM2, ENSG00000236382, CABLES2, DYNC2H1, ENSG00000280316, AL139241.1, ATCAY, ENSG00000254779, UCN, MRPL35, SMARCB1, SMIM36, MRPS11, AC008759.3, TRIP11, FOSL2-AS1, TMEM50A,
SEC23A, KLHDC10, IGF1R, HEMK1, WLS, ENSG00000228201, ENSG00000270977, GGPS1, TCF7L1, THAP8, ABTB1, ZNF12, CLCF1, DPCD, DGCR8, NETO2, DRC3, GINS4, ENSG00000248019, MAP2K5, NDUFC2-KCTD14, ZNF343, PRRC2A, USP2, GSR,
AL136361.1, RBAK, PAIP2B, TMEM38A, ARF6, AC092162.2, GNAI1, MIA2-AS1, LRRC4, ENSG00000273249, MIEF2, PURB, CLK4, RNF213-AS1, PCSK7, KIAA0040, RIMS3, RRM2, ARF5, HES6, PML, NEK2, ENSG00000258311, IZUMO1, APLP2,
CIBAR1-DT, RBP1, ATL2, LINC02757, RNF14, SPMIP4, LINC02316, POLR3GL, AL158152.2, HMGN5, ENSG00000282024, ENSG00000227227, GTSF1, ATP1B1, WDR53, RNU7-128P, STK11, CTNNA1, RNU6-1240P, ZNF747, HMGB1P5, ENSG00000233848, LINC01366, ENSG00000255921, PLEKHG3,
AC007663.3, SYDE2, WDR82, MRPL44, RBMS3, MIR4525, IQSEC1, GUK1, ZNF429, USP11, GALNTL6, TENT2, BACE2, ZNF37BP, L3MBTL1, SDHA, NAA16, NF2, TIAM1, LOC124903852, TNFRSF10A-DT, RAB4B, CDIPT, BSN, FLII,
SLC51B, PRPF8, MED27, MYOM3, SLC5A5, KLRG1, TIMM29, KLHL35, ZNF549, CSTF1, HES2, NPTXR, MIR4754, COXFA4L2, RNU6-341P, ZNF324B, GMPR2, MAPDA, RN7SKP58, ENSG00000180610, ENSG00000280407, SH3YL1, CHCHD10, ENSG00000215146, MAML2,
ANKRD23, AGBL4, MYL4, CRPPA, LINC00570, ANKRD33, AC073263.2, ENSG00000230337, LINC01143, AC104083.1, ENSG00000233483, PAIP1, SGK3, CERS1, LOC124900440, AP3B1, LOC105375743, LINC01562, B4GALT7, OAT, CFAP69, NHSL1, ARL6IP5, AC091965.1, TMC4,
PBX4, SNAI3, PSMD6, AC080038.2, ARPC1B, SYNM, ZFYVE9, SREBF1, LPIN3, TRIM41, C1orf56, TP73-AS2, CYFIP1, YDJC, LINC00886, WFDC10B, NDUFB8, APPL1, WBP2, TRPM7, CAST, TSC22D2, FBXO24, MIR6853, YIPF2,
DCTD, PTPRG, CXCL8, PLD3, PLEKHG4, MED28-DT, CPT1C, SRRD, PITPNM1, ENSG00000280828, PLA2R1, RAB40C, NECAP2, PABPC4L, BMPR2, SDHAP2, NCAPG2, RPS3AP49, C16orf46, RTBDN-AS1, MIR5692C2, SNORA3B, FBLN1, NDUFA8, ENSG00000197536,
GPN3, ATM, CEP350, AC005618.3, C1QL3, MED11, RPS15AP31, CDC40, KRT42P, HOXC10, ZNF174, NOAZFP, XPO4, NRDE2, EIF3B, ADAM15, IDUA, IQUB, ENSG00000250938, TMEM69, APC2, FTH1, SNORD87, SMAP1, NELFB,
ENSG00000275673, TPH1, CLCN3, CD27-AS1, GPRACR, ENSG00000260018, TFF1, ENSG00000269859, COPS7B, ETNK1-DT, SIPA1, TTC7B, NUDT9, LRRC71, SORCS2, AC011498.2, SMPD2, PEX39, TRAV8-6, LOC124900207, RAB28, CCNE2, PFDN1, CCDC91, ENSG00000279696,
REEP4, TMEM14C, ATP8B2, SNORA38, MIR3936HG, ENSG00000270352, PHF14, PLA2G6, C1QA, RIC8B, AL031665.2, BGLAP, MIR4300HG, ENSG00000271099, GOT2, STIMATE-MUSTN1, TXNDC12-AS1, SMCO2, AL592494.2, TBC1D1, CTDSPL2, SAMD13, EBF2, TOMM40, GRTP1,
RNASE4, NDFIP2, RNF2, CETN3, USP27X-DT, TAF1D, ZFAND2A-DT, SLC22A20P, ENSG00000213999, H2BC5, ACP7, ENSG00000274709, ENSG00000270558, KCNJ5-AS1, SP8, H2AC8, TSHZ1, SKAP2, CRBN, HSPA2, WIPI1, TBC1D24, ZNF41, TRAPPC6B, RNU6-1280P,
ENSG00000283147, C19orf47, LOC101928994, PCBP4, MTND4P16, DNAJC18, SNORD35A, SNRK, TTLL1, FOXD4, FAM66B, PNISR, ANPEP, SRRM5, ENSG00000260233, YWHAH-AS1, LRP1, ENSG00000230866, ACOT13, ENSG00000157306, HPF1, ZBED4, AC068580.1, SKA1, ZRSR2,
ENSG00000256007, ACSF2, LINC02052, LRP11, MAP4K1, L1TD1, LINC02774, SLC39A4, MEGF8, ENSG00000279713, UPP2, LINC02725, GOLGA1, SNORA67, TAF9, MADD, SDHAF2, AC003102.1, SNHG19, EXOC1, TMEM91, MYOT, CCDC117, ENSG00000268400, AC017083.1,
DMC1, SMPD3, MIR4670, EYA3, ACADS, EIF4EBP1, PBX3, KAZALD1, NPHP4, LRRC8D, ACADL, GLIPR1L2, PREB, RIOK2, SNORA58B, DNAH6, CD19, RFX3, BBX, FCHSD1, TSSC4, HERC2, TSNAXIP1, RNA5S17, C20orf203,
MIR4422HG, SZRD1, PHACTR4, ENSG00000259088, SH3GLB1, F7, HDDC2, DYRK2, RCE1, RIC8A, ZNF451, PTGS1, BRD9, RYR1, ZNF566, TANK, LIG1, C2CD4D, AL355297.2, RASSF1-AS1, AL360270.3, SEC61A2, FAM120A, MIR3927, KLF7,
RPS16, AP001972.4, ENSG00000277502, PHOSPHO2, ENSG00000281311, MMP17, CTSF, LINC02958, CCDC71, OPRD1, PTPN12, ENSG00000277967, ENSG00000259577, LINC02556, ARK2C, CFAP54, FAM3A, AC008443.4, AL445248.1, RAB20, RAP2C-AS1, MCM5, RPSAP70, PFKFB2, CRACR2B,
TWF1, METTL26, SIAH1, NPFFR2, FMO4, HYAL2, RNU6-264P, MPPE1, SNORD65, SESTD1, CRISPLD2, KIF26B, SCNN1B, AC106820.3, AC008652.1, ZNF793, ATP6V0A2, WDR19, DLL4, H4C5, AC021713.1, RACK1, ENSG00000282870, H2AC21, ENSG00000244265,
AC084125.1, HNRNPH3, PRKCD, BOD1L1, RRAGC, COMMD7, IRF2BP2, FAM114A2, SEC61A1, CHST10, UBE2J2, FDPSP8, NAA50, RNU7-65P, NEK9, GSPT1, REXO1, MESP1, ENSG00000230695, CHMP7, TOPBP1, ENSG00000279465, AC116003.3, MTG2, NDUFC2,
PDHX, GUCD1, PRMT2, ENSG00000255786, GALC, RNU6-495P, MIR3974, GLIS3, CDCP1, YWHAH, LIME1, FAIM, AL592295.4, GTF2H3, ENSG00000230641, DHX38, USP53, USP7, CCDC170, SLC2A6, ENSG00000267047, ENSG00000145979, RNA5SP354, DIS3L2, ATF6B,
GNG12, INSIG2, LINC00933, ATP23, MIS12, ARL15, ENSG00000198211, ZNF48, TBC1D8, WTAP, AP002433.1, MEGF11, RB1-DT, TRIP12, RNF157, ENSG00000263620, BMP2K-DT, RNY4, ENSG00000240291, AOX2P, NOXA1, DCN, UNKL, UNC13B, LINC01730,
GID8, ATP1A1-AS1, COL6A4P1, DBF4B, IZUMO4, NCDN, AC084824.4, MIOS, CDKL1, ENSG00000278966, H3-3B, AKAP5, WDHD1, RNU6-1003P, ENSG00000239911, AL355001.2, ENSG00000249981, LYSMD2, EIF2AK4, SNORD2, HNMT, SLC6A8, LPAR1, MIR7852, PSIP1,
ACTR2, LRRC52, EEF1B2, TSN, RHCE, GTF3C2-AS1, ENSG00000272662, AC008878.3, PSMB3, SIX5, RNF152, FBN1-DT, SNORD30, TAF4, COX11, CKAP2, SLC8A2, CERS2, CALU, PPP2CA, RNVU1-6, APEX1, ARSB, CTSH, TRBV5-7,
HIRA, GLT8D1, LOC105377261, FIBCD1, CALD1, KLHL7, AC020978.4, CABP2, NDUFB1, AL356652.1, RN7SKP235, KIFAP3, GHRHR, BTBD2, ENSG00000261202, RSL1D1, ZDHHC1, ENSG00000256073, ABCC9, UNC5A, AC024267.6, ENSG00000283108, AC097532.2, ENSG00000247872, UBE2E2-DT,
IGFBP2, ENSG00000185168, AC009126.1, RANBP2, MCU, RPS2P6, PARP16, RBM42, HILPDA-AS1, GPR173, ENSG00000269035, LOC105370103, PDIA2, SYNGR4, ORAI2, MIR762HG, ENSG00000204529, KCNG3, TBC1D5, ATP2B2, DDHD1-DT, SLC38A3, PYCR3, SERPINB1, RNU2-72P,
DNAAF19, P4HB, PRR5-ARHGAP8, PADI1, ARL14EPP1, EXT2, SH3BGR, USP49, DIRC3, TBCA, ACYP2, SPESP1, ENSG00000235035, RNU6-731P, DHX34, ISYNA1, MIR1297, AC126696.1, ROR2, IRF2-DT, CFAP206, AL392172.1, ZNF626, ETS1, GJC2,
LOC100507250, SNORA37, LRP2BP, SREK1IP1, AC011481.1, DIS3L, ENSG00000203709, ENSG00000230201, CETN2, OGFR, ZNF713, ENSG00000188185, BOP1, TMEM121, MIR124-2HG, ENSG00000231764, ENSG00000251484, PDAP1, STK4-DT, REEP6, PEF1, GDF5, RPS13P8, JADE2, MMAB,
MGAT2, CPNE4, LINC01753, AP1G1, AC015660.2, NOX5, VPS26A, PNMA8A, ESAM-AS1, NUDT11, ALPK1, GLMN, SIDT1, ENSG00000248645, SMIM22, POLR1G, ENSG00000270866, TMPRSS9, ENSG00000223478, CRCP, LOC100128993, AC007780.1, ZNF334, EFNB3, ENSG00000258569,
MT-ND3, PPP1R7, BAP1, FAM89A, VWCE, TNXB, AC040914.1, ENSG00000277496, AC005046.1, ENSG00000239969, SPECC1L, MRPL1, SQOR, TRMO, S1PR1, SIK2, TFDP1, MBLAC2, A1BG-AS1, DIAPH3, SNORD73A, CENPK, ENSG00000205105, EPCIP-AS1, EML1,
SLC8A3, MIR425, DISP2, GCGR, PARD6A, SDAD1, ENSG00000218757, DPH5, LOC124904522, ENSG00000277948, CD44, PSMD9, PLK3, AC020656.1, LINC01169, MIR4999, MIR6068, ENSG00000272916, ENSG00000226928, IQCN, NHEJ1, MSX2, ENSG00000271616, OST4, CTRL,
AL391834.2, RN7SKP276, ZNF606, PRXL2B, RUFY1-AS1, AC084018.1, RWDD4, GCAWKR, ENSG00000279878, MAPRE1, LINC01210, CCDC92, M1AP, KCNJ2, HNRNPA2B1, CFAP74, AC090572.3, GDF9, GNB1L, AL157888.1, CHRM1-AS1, ZNF768, TRIM29, LRRC73, ZFHX3-AS1

Factor: NEUROD1 (neuronal differentiation 1)
